Organism: Caenorhabditis elegans
Source: WormEnrichr library GO Biological Process AutoRIF Predicted zscore
Set type: genes predicted for the term from their co-expression with genes already linked to it

Genes (200):
abi-1, acs-13, aka-1, B0432.8, bath-40, C01F1.6, C04B4.2, C06A1.4, C16C8.12, C27C12.3, C27D9.1, C50E3.5, car-1, cbd-1, cdc-25.1, cdc-48.1, ced-3, cey-2, cey-3, cgh-1, chs-1, cpar-1, cpb-3, cpg-1, cpg-2,
cyb-2.1, cyb-2.2, cyld-1, D1044.6, dab-1, dagl-2, daz-1, deps-1, dgtr-1, egg-1, egg-2, egg-3, egg-6, eif-2A, elli-1, ent-5, era-1, F02E8.4, F18A1.7, F19B10.5, F23D12.2, F26G1.1, F31F6.1, F31F6.2, F31F6.3,
F33E11.2, F33G12.3, F45F2.10, F55A11.7, F55A12.5, F56C9.3, F56C9.6, gex-5, gfat-1, gfat-2, gla-3, gld-1, gld-3, gld-4, gldi-2, gldi-5, gln-5, glp-1, gras-1, gtbp-1, gyg-2, H04D03.2, hop-1, hpo-40, hrde-1,
hrpk-1, hxk-1, ikke-1, ima-1, ima-2, inpp-4B, inx-22, K09E3.7, K11H3.4, K12D12.5, kin-4, larp-5, lin-41, lin-45, lotr-1, marc-3, meg-1, meg-2, memi-1, memi-2, memi-3, mex-1, mex-5, mex-6, mina-1,
mip-1, mip-2, mre-11, mrp-4, mrp-7, nefr-1, neg-1, nemp-1, nos-1, npp-14, npp-9, ntl-2.2, num-1, oma-2, oops-1, orc-1, osta-3, parp-1, perm-1, pgap-1, picc-1, plk-3, pod-1, pos-1, ppm-1.A,
ptc-1, ptr-2, puf-10, puf-11, puf-3, puf-5, puf-6, puf-7, puf-8, pup-2, pygl-1, R04D3.3, R06C7.2, R07B7.2, R119.1, rad-54.L, rcor-1, rev-3, rme-2, rmh-1, rml-1, rnp-8, rpn-5, rpt-1, rskn-1,
samp-1, sel-5, skr-17, slfl-5, snpc-1.2, spn-4, sqv-5, sqv-7, srdf-3, sumv-1, sun-1, szy-4, T01C3.3, T09F3.2, T11G6.5, T12C9.7, T13F2.6, T19B4.5, T21B10.3, T22D1.5, T24D1.3, tbc-2, tbc-20, tbx-36, tcc-1,
trcs-1, trcs-2, uba-1, ubxn-6, ufd-3, usip-1, W05F2.3, W06B4.1, W08F4.3, wago-1, wago-4, wdr-4, wdr-5.3, wee-1.3, xnd-1, Y43E12A.3, Y56A3A.16, Y57A10A.31, Y59A8B.21, Y65A5A.2, zif-1, zipt-7.1, ZK616.5, zwl-1, zyg-11

Set: RNA polyadenylation (GO:0043631)
